Phaseolus lunatus: curated Gene Ontology annotations
Source: UniProt-GOA
Evidence codes: IDA direct assay; ISS sequence or structural similarity; TAS traceable author statement

cytokinin metabolic process (biological process, GO:0009690)
- ZOG1 (Zeatin O-glucosyltransferase): involved in, TAS PMID:9874810

flower morphogenesis (biological process, GO:0048439)
- ZOG1: involved in, IDA PMID:18515825

glycoprotein biosynthetic process (biological process, GO:0009101)
- ZOG1: involved in, IDA PMID:18515825

leaf morphogenesis (biological process, GO:0009965)
- ZOG1: involved in, IDA PMID:18515825

negative regulation of growth (biological process, GO:0045926)
- ZOG1: involved in, IDA PMID:18515825

regulation of chlorophyll biosynthetic process (biological process, GO:0010380)
- ZOG1: involved in, IDA PMID:18515825

regulation of vegetative meristem growth (biological process, GO:0010083)
- ZOG1: involved in, IDA PMID:18515825

root morphogenesis (biological process, GO:0010015)
- ZOG1: involved in, IDA PMID:18515825

seed development (biological process, GO:0048316)
- ZOG1: involved in, IDA PMID:18515825

methionine adenosyltransferase activity (molecular function, GO:0004478)
- SAMS (S-adenosylmethionine synthase): enables, ISS

trans-zeatin O-beta-D-glucosyltransferase activity (molecular function, GO:0050403)
- ZOG1: enables, IDA PMID:9874810

zeatin O-beta-D-xylosyltransferase activity (molecular function, GO:0050404)
- ZOG1: enables, IDA PMID:9874810
